GO term: tRNA aminoacylation for protein translation
Species: Nakaseomyces glabratus CBS 138
Database: Gene Ontology annotations
Description: The synthesis of aminoacyl tRNA by the formation of an ester bond between the 3'-hydroxyl group of the most 3' adenosine of the tRNA and the alpha carboxylic acid group of an amino acid, to be used in ribosome-mediated polypeptide synthesis.
Identifier: GO:0006418
Parent terms: is a tRNA aminoacylation; part of translation
Child terms with annotated genes: arginyl-tRNA aminoacylation (1); glutamyl-tRNA aminoacylation (2); glycyl-tRNA aminoacylation (1); isoleucyl-tRNA aminoacylation (2); leucyl-tRNA aminoacylation (1); lysyl-tRNA aminoacylation (1); phenylalanyl-tRNA aminoacylation (1); prolyl-tRNA aminoacylation (1); seryl-tRNA aminoacylation (1); threonyl-tRNA aminoacylation (1); tryptophanyl-tRNA aminoacylation (2); tyrosyl-tRNA aminoacylation (1)
Aspect: biological process
Evidence codes: IEA electronic annotation

Genes annotated directly: acts upstream of or within, IEA (28):
CAGL0A01760g, CAGL0A02090g, CAGL0A02112g, CAGL0A02189g, CAGL0C01947g, CAGL0D03542g, CAGL0D06556g, CAGL0E04400g, CAGL0F08459g, CAGL0G03091g, CAGL0G03311g, CAGL0H05049g, CAGL0H05775g, CAGL0H05907g, CAGL0H09372g, CAGL0I05104g, CAGL0I07579g, CAGL0I08723g, CAGL0J03652g, CAGL0J07744g, CAGL0J10230g, CAGL0K11726g, CAGL0L04532g, CAGL0L08030g, CAGL0L12606g,
CAGL0M08624g, CAGL0M12991g, KRS1

Further genes annotated to more specific terms (3):
CAGL0H08602g CAGL0F01133g CAGL0G01364g
